Organism: Rattus norvegicus
Source: Gene Ontology annotations
Aspect: biological process
Evidence codes: IDA direct assay; IEA electronic annotation; ISO sequence orthology; TAS traceable author statement

Genes annotated directly (6):
- Agtr2 (angiotensin II receptor, type 2): involved in, ISO
- Fzd2 (frizzled class receptor 2): involved in, IDA PMID:12471263
- Gnat1 (G protein subunit alpha transducin 1): involved in, IEA
- Gnat2 (G protein subunit alpha transducin 2): involved in, IEA
- Hrh1 (histamine receptor H 1): involved in, TAS PMID:12419527
- Gpr3 (G protein-coupled receptor 3): involved in, ISO

GO term: G protein-coupled receptor signaling pathway coupled to cGMP nucleotide second messenger
The series of molecular signals generated as a consequence of a G protein-coupled receptor binding to its physiological ligand, followed by activation of guanylyl cyclase (GC) activity and a subsequent increase in the concentration of cyclic GMP (cGMP).
Identifier: GO:0007199
Synonyms: G protein signaling, coupled to cGMP nucleotide second messenger; G protein signalling, coupled to cGMP nucleotide second messenger; G-protein coupled receptor signaling pathway coupled to cGMP nucleotide second messenger; G-protein signaling, coupled to cGMP nucleotide second messenger; G-protein signalling, coupled to cGMP nucleotide second messenger; GPCR signaling pathway via activation of guanylate cyclase activity
Parent terms: is a G protein-coupled receptor signaling pathway, coupled to cyclic nucleotide second messenger
